Organism: Homo sapiens
Source: singleCellBase
Tissue: Endocardial cells

Markers, PMID 31028265 (5):
- EGFL7 (EGF like domain multiple 7)
- SCL
- TAL1 (TAL bHLH transcription factor 1, erythroid differentiation factor)
- ETS1 (ETS proto-oncogene 1, transcription factor)
- HOPX (HOP homeobox)

Cell type: Hemogenic endocardial cell, Endocardial cells
Papers: Human pre-valvular endocardial cells derived from pluripotent stem cells recapitulate cardiac pathophysiological valvulogenesis
